Organism: Mus musculus (genes given as human orthologs)
Source: Harmonizome dataset MPO Gene-Phenotype Associations
Set type: phenotype
Association: gene-phenotype associations from phenotyping studies of knockout mice
Measurement: association by various assays depending on phenotype

Genes (11):
- SCTR (secretin receptor)
- SLC25A23 (solute carrier family 25 member 23)
- ADCY6 (adenylate cyclase 6)
- UMOD (uromodulin)
- SLC12A1 (solute carrier family 12 member 1)
- CLTRN (collectrin, amino acid transport regulator)
- SLC14A2 (solute carrier family 14 member 2)
- SLC5A2 (solute carrier family 5 member 2)
- JAK1 (Janus kinase 1)
- AKR1B1 (aldo-keto reductase family 1 member B)
- SLC14A1 (solute carrier family 14 member 1 (Kidd blood group))

Set: abnormal urine urea nitrogen level
any change in the amount of nitrogen in the form of urea in the urine (Mammalian Phenotype Ontology, MP_0011465)
Link: http://www.informatics.jax.org/searches/Phat.cgi?id=MP:0011465
